muscle organ morphogenesis
Caenorhabditis elegans, Gene Ontology annotations

The process in which the anatomical structures of muscle are generated and organized.

Identifier: GO:0048644
Parent terms: is a animal organ morphogenesis; part of muscle organ development
Aspect: biological process
Evidence codes: IGI genetic interaction; IMP mutant phenotype

Genes annotated directly (4):
- smu-2 (Smu-2 suppressor of mec-8 and unc-52 protein): involved in, IGI with unc-52 PMID:8001796
- unc-52 (Basement membrane proteoglycan;Basement membrane-specific heparan sulfate proteoglycan core protein;Ig-like domain-containing protein): involved in, IGI with mec-8 PMID:8001796
- smu-1 (Smu-1 suppressor of mec-8 and unc-52 protein): involved in, IGI with unc-52 PMID:8001796
- gon-1 (A disintegrin and metalloproteinase with thrombospondin motifs gon-1;Peptidase M12B domain-containing protein): involved in, IMP (happens during WBls:0000023; happens during WBls:0000041) PMID:25232106
